GO term: mating projection tip
Species: Candida parapsilosis CDC317
Database: Gene Ontology annotations
Description: The apex of the mating projection in unicellular fungi exposed to mating pheromone; site of polarized growth.
Identifier: GO:0043332
Parent terms: is a site of polarized growth; is a cell tip; part of mating projection
Child terms with annotated genes: mating projection actin fusion focus (9)
Aspect: cellular component
Evidence codes: IEA electronic annotation

Genes annotated directly: located in, IEA (13):
- ACT1 (actin)
- ARC15 (Arc15p)
- BEM1 (phosphatidylinositol-3-phosphate-binding protein)
- CPAR2_104330 (uncharacterized protein)
- CPAR2_400520 (F-actin-capping protein subunit beta)
- FKS1
- HOF1 (formin-binding protein)
- KIP2 (Kip2p)
- MYO5 (myosin 5)
- PFY1 (profilin)
- TPM2 (tropomyosin)
- TUB4 (gamma-tubulin)
- WAL1 (actin-binding protein)

Further genes annotated to more specific terms (8):
XOG1, ENG1, CRN1, CPAR2_700340, CSC25, ACF2, MYO2, RAS1
